# Sodium/Calcium exchangers

Organism: Homo sapiens
Source: Harmonizome dataset Reactome Pathways 2024
Set type: pathway
Association: protein-pathway associations from curated pathways
Measurement: association by literature curation

Genes (11):
- SLC24A5 (solute carrier family 24 member 5)
- SLC24A1 (solute carrier family 24 member 1)
- SLC8A2 (solute carrier family 8 member A2)
- SLC8A3 (solute carrier family 8 member A3)
- SLC24A4 (solute carrier family 24 member 4)
- SLC24A2 (solute carrier family 24 member 2)
- SRI (sorcin)
- SLC8B1 (solute carrier family 8 member B1)
- SLC24A3 (solute carrier family 24 member 3)
- CALM1 (calmodulin 1)
- SLC8A1 (solute carrier family 8 member A1)

Link: https://reactome.org/PathwayBrowser/#/R-HSA-425561
